Set: MP_INCREASED_CELLULAR_GLUCOSE_IMPORT
Species: Mus musculus
Database: MSigDB 2026.2.Mm, Mammalian Phenotype Ontology
Description: increased ability of a cell to take in glucose from the environment
Exact source: MP:0003927

Members (51):
- Cebpb (CCAAT/enhancer binding protein beta)
- Crtc2 (CREB regulated transcription coactivator 2)
- Immt (inner membrane protein, mitochondrial)
- Lmbrd1 (LMBR1 domain containing 1)
- Ehd2 (EH-domain containing 2)
- Ppara (peroxisome proliferator activated receptor alpha)
- Gnas (GNAS complex locus)
- E2f1 (E2F transcription factor 1)
- Mark2 (MAP/microtubule affinity regulating kinase 2)
- Thrb (thyroid hormone receptor beta)
- Bbs12 (Bardet-Biedl syndrome 12)
- Acot11 (acyl-CoA thioesterase 11)
- Degs1 (delta 4-desaturase, sphingolipid 1)
- Ank2 (ankyrin 2, brain)
- Pik3r1 (phosphoinositide-3-kinase regulatory subunit 1)
- Kcna3 (potassium voltage-gated channel, shaker-related subfamily, member 3)
- Nr1h2 (nuclear receptor subfamily 1, group H, member 2)
- Cd36 (CD36 molecule)
- Prkab2 (protein kinase, AMP-activated, beta 2 non-catalytic subunit)
- Cbl (Cbl proto-oncogene)
- Npy1r (neuropeptide Y receptor Y1)
- Tbc1d4 (TBC1 domain family, member 4)
- Abhd6 (abhydrolase domain containing 6)
- Rarres2 (retinoic acid receptor responder (tazarotene induced) 2)
- Fabp3 (fatty acid binding protein 3, muscle and heart)
- Gatm (glycine amidinotransferase (L-arginine:glycine amidinotransferase))
- Epm2a (epilepsy, progressive myoclonic epilepsy, type 2 gene alpha)
- Slc13a5 (solute carrier family 13 (sodium-dependent citrate transporter), member 5)
- Jmjd8 (jumonji domain containing 8)
- Ppp1r3c (protein phosphatase 1, regulatory subunit 3C)
- Fabp5 (fatty acid binding protein 5, epidermal)
- Aqp7 (aquaporin 7)
- Prkaa2 (protein kinase, AMP-activated, alpha 2 catalytic subunit)
- Trp53 (transformation related protein 53)
- Itprid2 (ITPR interacting domain containing 2)
- Trip10 (thyroid hormone receptor interactor 10)
- Plin5 (perilipin 5)
- Cdk5r1 (cyclin dependent kinase 5, regulatory subunit 1)
- Tnks (tankyrase, TRF1-interacting ankyrin-related ADP-ribose polymerase)
- Txnip (thioredoxin interacting protein)
- Ins2 (insulin II)
- Crtc3 (CREB regulated transcription coactivator 3)
- Abcc9 (ATP-binding cassette, sub-family C member 9)
- Inpp5k (inositol polyphosphate 5-phosphatase K)
- Foxa3 (forkhead box A3)
- Prkca (protein kinase C, alpha)
- Nr1d1 (nuclear receptor subfamily 1, group D, member 1)
- Ptpn11 (protein tyrosine phosphatase, non-receptor type 11)
- Pparg (peroxisome proliferator activated receptor gamma)
- Tafa2 (TAFA chemokine like family member 2)
- Tlr2 (toll-like receptor 2)
